Curated Gene Ontology annotations of one organism
Evidence codes: IDA direct assay; ISS sequence or structural similarity

defense response to Gram-negative bacterium (biological process, GO:0050829)
- HMGB2 (High mobility group protein B2): involved in, IDA (occurs in leukocyte; occurs in spleen; occurs in kidney) PMID:24468324; involved in, IDA (occurs in spleen; occurs in kidney) PMID:24468324

cytoskeleton (cellular component, GO:0005856)
- A0A0A7DHF9 (Beta-actin): located in, ISS

dense body (cellular component, GO:0097433)
- A0A0A7DHF9: located in, ISS

focal adhesion (cellular component, GO:0005925)
- A0A0A7DHF9: located in, ISS

plasma membrane (cellular component, GO:0005886)
- A0A0A7DHF9: located in, ISS

Organism: Cynoglossus semilaevis
